# transcription preinitiation complex assembly (GO:0070897)

Organism: Mus musculus
Source: miEAA, GO Annotations indirect mature

microRNAs (1):
mmu-miR-376b-3p
